ribosomal small subunit assembly
Homo sapiens, Gene Ontology annotations

The aggregation, arrangement and bonding together of constituent RNAs and proteins to form the small ribosomal subunit.

Identifier: GO:0000028
Parent terms: is a protein-RNA complex assembly; part of ribosome assembly; part of ribosomal small subunit biogenesis
Child terms with annotated genes: cytosolic small ribosomal subunit assembly (3); mitochondrial small ribosomal subunit assembly (8)
Aspect: biological process
Evidence codes: IBA biological aspect of ancestor; IDA direct assay; IEA electronic annotation; IMP mutant phenotype; ISS sequence or structural similarity

Genes annotated directly (6):
- ERAL1 (Era like 12S mitochondrial rRNA chaperone 1): involved in, IMP PMID:20604745; IMP PMID:28449065; IBA
- FAU (FAU ubiquitin like and ribosomal protein S30 fusion): involved in, IDA PMID:34318747
- RPS14 (ribosomal protein S14): involved in, ISS; IBA
- RPS19 (ribosomal protein S19): involved in, IMP PMID:17053056
- RPSA (ribosomal protein SA): involved in, IBA; IEA
- RPSA2 (ribosomal protein SA 2): involved in, IBA; IEA

Genes annotated directly: involved in, IBA (4):
- RRP7A (ribosomal RNA processing 7 homolog A)
- PWP2 (PWP2 small subunit processome component)
- RRP7BP (ribosomal RNA processing 7 homolog B, pseudogene)
- RPS28 (ribosomal protein S28)

Further genes annotated to more specific terms (10):
- ABT1 (activator of basal transcription 1)
- MCAT (malonyl-CoA-acyl carrier protein transacylase)
- METTL15 (methyltransferase 15, mitochondrial 12S rRNA N4-cytidine)
- METTL17 (methyltransferase like 17)
- NOA1 (nitric oxide associated 1)
- PRKDC (protein kinase, DNA-activated, catalytic subunit)
- RBFA (ribosome binding factor A)
- RCC1L (RCC1 like)
- TFB1M (transcription factor B1, mitochondrial)
- XRCC5 (X-ray repair cross complementing 5)
